spastic ataxia 9, autosomal recessive
Homo sapiens, GenCC gene-disease validity submissions

Identifier: MONDO:0032753

Genes (1):
- CHP1 (calcineurin like EF-hand protein 1): limited (unknown, Labcorp Genetics (formerly Invitae)) PMID:29379881
